Organism: Homo sapiens
Source: Probes & Drugs

Targets (5):
- DAGLA (diacylglycerol lipase alpha): cellular pActivity 6.29
- FAAH (fatty acid amide hydrolase): biochemical pActivity 7.48
- MGLL (monoglyceride lipase): biochemical pActivity 8.64
- TRPA1 (transient receptor potential cation channel subfamily A member 1): cellular pActivity 4.82
- TRPV1 (transient receptor potential cation channel subfamily V member 1): cellular pActivity 4.9

Compound: FAAH/MAGL-IN-5
